Organism: Homo sapiens
Source: miEAA, miRPathDB GO Biological process mature

microRNAs (1):
hsa-miR-151a-5p

microRNA set: positive regulation of telomerase RNA localization to Cajal body
